Transcription factor: ZNF713 (zinc finger protein 713)
Species: Homo sapiens
Database: ChEA3 tissue library, fibroblast
Content: genes co-expressed with the factor in samples of this tissue

Co-expressed genes (300):
HAMP, SPIRE2, SPN, RPS6KA5, PTGES3L, CA5A, FAM221A, RP11-44D5.1, SYTL1, FAM227A, CFAP92, ZNF383, SLC26A8, RP11-586D19.1, C5AR1, HINFP, IKZF3, PLEKHD1, STMND1, NCMAP, FRRS1L, SLC52A1, TMEM266, TOGARAM2, TMEM145,
FCAR, AC156455.2, BCL2L15, NMNAT1, ZBTB8B, CATSPERG, VAV1, PLIN5, BDH1, TSLIG3C, FCRL2, MPV17L, ZNF665, BNIP3P28, ZNF793, MEFV, NIBAN3, KCNG4, SPIB, C2orf81, DNAH17, PIGR, KLRD1, ZNF829, ZNF556,
ITK, AKAP5, SLAMF6, NLRC3, TCF23, CCDC27, LRG1, MORN3, BTNL9, RP5-1000K24.2, SLC60A1, CAPS, CTD-2521M24.4, DNAAF1, PRND, PDE6A, RASGRP3, ATP6V0D2, TMEM40, BRI3BP, ACSL6, NOS1, GABPB2, RP11-307A17.2, KIR3DX1,
NOTCH4, LRRC36, AK7, SV2C, ASB18, ZNF766, CLNK, ACOT11, RP11-44F14.1, MYO15A, ZNF506, CYTH4, CACNG8, RP11-58E21.1, ZC3H12D, SPACA6, SH2D3A, SCIMP, ZNF283, MGC2752, MPIG6B, C12orf60, AL353898.1, CLEC3A, ZNF169,
PPP5D1P, FRMD4B, C2orf92, RP11-809N15.3, YWHAQP5, CTB-50L17.14, P2RX5-TAX1BP3, FBXL18, SFXN2, AC110926.4, RP5-1198O20.5, RP11-169L17.3, CCL22, GNG4, FAM153B, GSDMA, MYO1F, AARD, RDH13, CYP4B1, ZNF674, RSPH3, ITGAL, SLC19A3, PCDHA9,
RHEX, ATP1A4, CDKL5, VENTXP4, CCDC122, TNFRSF9, LINC03042, KLC3, RP4-701O16.5, CEACAM1, AC016712.1, CCDC30, IGSF6, AAMDC, FLG2, ACKR2, CHST6, DRC8, AC012454.4, ZNF785, SLFN12L, DNAH2, SEC14L6, ABCA13, GYG2P1,
TRIM73, RP11-2I17.1, SLC13A5, PRRG4, GP2, PLA2G2C, CSMD3, CTC-281F24.3, CCNB3P1, NLRP12, MINAR2, RP11-339B9.1, ELMO1, TAF8, ZBTB3, XPNPEP3, OLA1P2, ARL11, TRMT10B, FBXW10, CNKSR3, CEACAM22P, RPL10P3, GEMIN6, KCNB1,
MCF2L2, METTL2B, SULT2A1, HELB, PRAM1, DHODH, VSIG1, SCARF1, RCSD1, FAM9C, RNF125, PSPN, MTCO1P25, ACACB, TRPM3, TMEM105, CD84, STAP2, ZNF273, GUSBP2, OPRM1, ZNF843, PKD2L2, RP11-597G23.1, CIITA,
DCDC1, CMB9-22P13.1, MYLK3, DMAC2L, CFAP97D1, CLN3, LILRA2, NPAP1, P2RX4, MTND1P10, APOBEC3A, KLK10, CLEC7A, MRPL48, TMPRSS11BNL, CARD14, C5AR2, CYP1A2, WNT9B, RP11-270M14.1, ZNG1C, TMEM213, CTCFL, MAST1, CD33,
RNF222, LRMDA, OPA3, CYP4F11, RNFT2, COX6B2, AC019109.1, ZNF587, PDE1B, FHIT, ZFP14, ZNF891, RPP14, RIMS2, INPP5B, TERB1, ZNF844, LRRC57, SWSAP1, RP11-176H8.1, FER1L5, RP11-570L14.1, ABHD1, ZNF765, CDC20B,
TMEM191C, GIMAP2, SMPD3, DIRAS2, ZNF8, HSD17B13, ZNF382, RPL21P135, CTB-167G5.6, ADGRD2, AC074019.2, COL28A1, IL10, TBC1D27P, SLC36A2, KIF6, HTN3, TRIM69, SEC14L4, CR1, TTYH1, GOLGA8R, MAB21L3, ZNF850, ISLR2,
GGT6, CARM1LP, PLPP2, CHFR, RP11-382D8.5, SLC25A34, SYT5, SLC47A1, CFAP221, CTB-134H23.3, DNAAF10, ABHD18, TCERG1L, LINC02210, CYP3A43, CYP4F3, SERPINA10, MAP4K1, CD28, ST18, MYL10, ZNF726, SLC35E3, OPRD1, RP11-124D2.7
